MAGEH1 (Homo sapiens): relations recorded in MSigDB transcription factor motif sets

MAGEH1 has its expression controlled by DBP; HNF4A; HSF1; VDR.